# response to toxic substance

Organism: Homo sapiens
Source: Harmonizome dataset GO Biological Process Annotations 2015
Set type: biological process

Any process that results in a change in state or activity of a cell or an organism (in terms of movement, secretion, enzyme production, gene expression, etc.) as a result of a toxic stimulus. (Gene Ontology, GO_0009636)

Genes (134):
RSRC1, UQCRFS1, ERCC6, ALPL, CYP17A1, PRKN, SLC1A3, SLC30A4, PINK1, SLC6A14, SLC9A1, HYAL3, ASNS, INMT, GUCY2C, LCN2, SOD1, PLK1, TYMS, MYDGF, MPST, ACTR3, CHUK, TRPM6, WAPL,
SCN2B, NUPR1, CYB5R4, DHRS2, CYP2F1, CRIP1, BAK1, CDKN1A, MDM2, SRF, HDAC6, BAX, SCN9A, CNP, MEF2C, SCN1B, BLMH, MAPK9, ZC3H8, SLC7A11, PPP2CB, SLC23A1, SLC18A2, NHERF4, GLYAT,
STAR, IL6, SDC1, RPS6KB1, CYP1A1, MBP, AOC3, ADAMTS13, CCL3, CYP11A1, CDH1, TLR2, CDK4, NQO1, CDKN1B, CCR4, DDC, FOS, ID1, MAPK1, MAOB, HYAL2, TP53, FAS, HYAL1,
CPOX, FECH, CYP1B1, NR4A2, TTPA, PON1, PLA2G4F, BCL2, DRD2, SCN8A, EPHX1, ADRB3, SLC7A8, EPHX2, TH, PLA2G4A, EGR1, NEFL, TK1, JAK2, GRIN1, LYN, HSPA5, CES1, HID1,
GPX1, UROS, SLC22A8, SLC6A4, CASP8, PDGFRB, CPS1, ENDOG, ASS1, AQP10, ABTB2, AHR, BPHL, BDH1, CASP9, XBP1, CCL2, ARG1, MGMT, AOC1, CERS1, SCFD1, JAK1, OPRD1, GJC2,
CCL5, SLC6A1, XPA, CIITA, HTR1D, PTGR1, CDK1, HTRA2, CCNB1

Link: http://amigo.geneontology.org/amigo/term/GO:0009636
